KEAP1 (Homo sapiens): relations recorded in MSigDB transcription factor motif sets

KEAP1 has its expression controlled by LMO2; SP1; TCF3.